Organism: Homo sapiens
Source: Harmonizome dataset Reactome Pathways 2014
Set type: pathway

Genes (23):
- JAK2 (Janus kinase 2)
- KIDINS220 (kinase D interacting substrate 220)
- IL6 (interleukin 6)
- NTRK1 (neurotrophic receptor tyrosine kinase 1)
- NGF (nerve growth factor)
- CRK (CRK proto-oncogene, adaptor protein)
- BRAF (B-Raf proto-oncogene, serine/threonine kinase)
- JAK1 (Janus kinase 1)
- YWHAB (tyrosine 3-monooxygenase/tryptophan 5-monooxygenase activation protein beta)
- MAPK3 (mitogen-activated protein kinase 3)
- MAP2K1 (mitogen-activated protein kinase kinase 1)
- TYK2 (tyrosine kinase 2)
- CDK1 (cyclin dependent kinase 1)
- IL6R (interleukin 6 receptor)
- KRAS (KRas proto-oncogene, GTPase)
- RAP1A (RAP1A, member of RAS oncogene family)
- HRAS (HRas proto-oncogene, GTPase)
- MAP2K2 (mitogen-activated protein kinase kinase 2)
- IL6ST (interleukin 6 cytokine family signal transducer)
- NRAS (NRAS proto-oncogene, GTPase)
- PTPN11 (protein tyrosine phosphatase non-receptor type 11)
- RAF1 (Raf-1 proto-oncogene, serine/threonine kinase)
- MAPK1 (mitogen-activated protein kinase 1)

Gene list: ARMS-mediated activation
Link: http://www.reactome.org/PathwayBrowser/#/R-HSA-170984
